Organism: Homo sapiens
Source: ChEA3 tissue library, hematopoietic
Content: genes co-expressed with the factor in samples of this tissue

Co-expressed genes (300):
SELENBP1, STRADB, IFIT1B, ALAS2, BPGM, TRIM10, TNS1, EPB42, TENT5C, TRIM58, PLEK2, JAZF1, SNCA, TSPO2, HBD, DCAF12, XG, YPEL4, DMTN, BCL2L1, HEMGN, GYPB, FECH, TRAK2, BNIP3L,
UBE2H, SRXN1, PHOSPHO1, GYPC, MXI1, BSG, AHSP, GYPA, EIF2AK1, SLC4A1, MIMS2, BTNL10P, TBC1D22B, FOXO4, TSPAN5, TMEM63B, GMPR, ATOSB, TMOD1, SLC25A39, SLC14A1, TMCC2, SLC2A1, RHCE, FBXO7,
LTBP2, SLC25A37, EPB41, PPP2R5B, TCP11L2, OR52A5, MRGPRF, SLFN14, MKRN1, COL4A5, PAQR9, COL1A2, RANBP10, NCEH1, CHPF2, SCARA3, GUK1, SLC6A8, RP11-65B23.5, FKBP8, GLRX5, MAP2K3, XPO7, MRC2, LOXL1,
PDZK1IP1, HMBS, LRP10, PITHD1, KRT1, FN1, RNF10, GPR146, MMP2, TNXB, UBXN6, VCF1, ARHGAP23, RAD23A, PINK1, CR1L, PCOLCE, RIOK3, FAXDC2, ADIPOR1, MXRA8, WNK1, SOX6, VASN, PIGQ,
HBM, COL6A1, SHISA4, TIMP2, FAM117A, NIBAN2, MICAL2, HBA2, OSBP2, CD248, RCN3, TMBIM1, PAGE2B, HOXC10, FBN1, HBA1, KAT2B, RNF123, RPS6KA2, SLC6A9, RNF11, UBB, KLF1, AQP1, FOXO3,
FKBP10, COL1A1, MYL4, USP12, TERF2IP, QSOX1, COL6A2, FBP2P1, MT1L, ABCB10, GAS6, SEC62, ABCB6, CPOX, IGFBP6, R3HDM4, DNAJB2, MARCHF8, HEPACAM2, NATD1, SERPINE2, BLVRB, ZER1, HBB, RAB3IL1,
FHDC1, HTRA1, GDE1, PSMF1, ADAMTS5, VEGFC, TMEM158, ITGB1, CHPF, EMC3, COL16A1, SLC36A1, MBNL3, GPC1, CCN4, UBAP1, ABCG2, CDC34, SLC1A1, TMEM86B, PCDHGA4, TBX15, COL3A1, EFEMP2, TPM2,
ZMAT2, KLHDC8A, ISLR, PNP, OR6K4P, HECTD4, FSTL1, RP11-468E2.6, LAMC1, OR2W3, LPIN2, TSPAN4, NFE2L1, CHST2, LRP1, SMIM5, WDTC1, GALNT5, CAV1, NBL1, CPSF1P1, ARHGEF37, ACKR1, PRDX2, ACHE,
TSPAN17, WNT5B, LTBP1, RPIA, GLIS2, ITGB5, CPEB4, SLC22A23, THEM5, FURIN, HDGF, PIK3R2, UBE2O, COPZ2, PPDPF, STC2, KEL, ANK1, THY1, B3GNT9, EPOR, RRBP1, CNPPD1, BBOF1, A4GALT,
RMDN3, ACSL6, ACTN4, ISCU, LURAP1L, HRCT1, COL6A3, CNOT12, ALAD, ADAMTS7P3, STK11, TIMP4, SPARC, NHLRC4, STEAP3, SEMA7A, LOXL4, GNG12, CLK3, ITLN1, NT5E, LAMB2, BDKRB2, ATN1, ORMDL3,
ENG, SYT7, CLIC4, TLCD4, RNF182, ANPEP, RHAG, CCDC80, GFUS, BGN, MGAT4B, CTSB, CEMIP, TUBB2A, RAB6B, CLMP, IGFBP3, SLC30A1, TANGO2, CYB5R3, AQP3, FGFR1OP2, DCAF11, RP13-228J13.6, ANGPTL2,
KCNMA1, TWIST2, NCS1, XK, HSPG2, YBX3, LZTS2, HDLBP, HSPB6, RHD, TFDP1, TOP1, PCDHGC5, SIAH2, LDB1, PNPLA2, SMCO3, SLC38A5, DPYSL3, LAMP1, SERPINH1P1, TMEM171, PIM1, AMOTL2, CA3

Transcription factor: NFIX (nuclear factor I X)
